Organism: Homo sapiens
Source: Harmonizome dataset TargetScan Predicted Nonconserved microRNA Targets
Set type: microRNA
Association: target gene-microRNA associations predicted using nonconserved miRNA seed sequences
Measurement: association by computational motif search

Genes (236):
CYP4F2, SUGP2, UGT2A3, SOX30, CCDC66, AMD1, UGT2A1, GCM1, PCDH11X, NF1, PCDH11Y, RNF17, UGT2A2, ZNF667, GAB1, TMED7, TMEM170B, SPZ1, CMPK2, SPTBN5, BEST3, CREM, APOA5, ZNF521, SYNGR3,
FKTN, BCL2L11, PLEK, HECTD3, RAB12, YPEL2, CNOT4, ANKRD6, EPHA7, CCDC142, CCL5, NEK6, PMP2, FBXL13, LAMP3, GGT6, NMUR1, AQP11, UBL4B, RAD51B, GPATCH4, SDR9C7, RHOV, SLC25A18, CTU1,
PARD3B, PAX3, FAM53B, TIRAP, SCD, PMAIP1, DNASE1L1, MCFD2, RUSC1, TMEM204, ENTPD5, USP7, C12orf76, PTPRF, VPS8, ZNF264, ABCF2, ICMT, NCAPH2, IQCN, COL4A4, FSHB, SOBP, RNF138, REEP3,
LIX1, KLK3, KCNK16, STYK1, FOXD4, APCDD1, TAF7L, PMPCB, KLHL12, GTF3C4, FOXD4L1, NAGA, PDCD2, PPP3CB, BFAR, GFRA3, NCOA6, FAM131A, JRK, KIF24, RAMP1, JPT2, FAM169BP, VPS45, NAA50,
PSG1, FBLN1, CD96, ARGFX, KCNN1, PDE12, CHURC1, PRAF2, GRB10, CELSR1, ITCH, C1QTNF7, UTP25, DUS2, MEFV, IFIT2, AFG2A, USF3, PPP1R15B, NSL1, CFAP57, PAICS, SFXN5, AP5S1, TAP2,
FOXD4L6, TAS1R1, WNT4, ZYG11B, FOXD4L3, POLQ, ZBTB38, ACTR1A, SSR2, CLEC7A, CPA6, TMED9, TMEM267, MSN, TAFAZZIN, MMP2, POLR1F, MAGIX, OR11A1, SCN3B, CYREN, KLK2, TRPM7, TBC1D9, NAT16,
C11orf16, CDKN2D, LHFPL1, DDIT4L, PSEN1, DUXA, PRCD, SLC2A12, ALOXE3, PPP2R3A, PLAC8, PLEKHA2, UNC45B, TMEM167A, PPTC7, VCF2, MMP24, HAUS2, ORC2, UCK1, TMEM154, UROC1, SAP18, TMOD3, NDUFA10,
CLDN9, GJA9, FBLIM1, INPP5A, NCKAP1, ZSCAN12, PGM2L1, INKA2, DR1, IL1B, STEAP4, HYAL4, DCDC2, GK5, MTMR7, FSTL4, RNF24, CASP10, TRAPPC6B, ZBED1, DROSHA, CD99L2, ZNF747, PDP2, SLC15A2,
ZBTB1, RASGRP1, FCRLB, MAOA, SPATA13, MGST3, KIAA1210, PLA2G2D, TMX3, RUFY3, B3GNT5, IDH1, SFXN3, KBTBD13, TKTL1, PLPPR5, IQCK, BHLHE22, CDK13, OTX2, DNAH8, ANKIB1, SLC35E2A, GALNT6, REST,
FBXL9P, CPLANE1, PLAU, SLC4A8, B3GALNT1, SAMD7, PDE4DIP, RABIF, ZNF544, MBD4, PRMT3

Set: hsa-miR-645
microRNA 645. microRNAs (miRNAs) are short (20-24 nt) non-coding RNAs that are involved in post-transcriptional regulation of gene expression in multicellular organisms by affecting both the stability and translation of mRNAs. miRNAs are transcribed by RNA polymerase II as part of capped and polyadenylated primary transcripts (pri-miRNAs) that can be either protein-coding or non-coding. The primary transcript is cleaved by the Drosha ribonuclease III enzyme to produce an approximately 70-nt stem-loop precursor miRNA (pre-miRNA), which is further cleaved by the cytoplasmic Dicer ribonuclease to generate the mature miRNA and antisense miRNA star (miRNA*) products. The mature miRNA is incorporated into a RNA-induced silencing complex (RISC), which recognizes target mRNAs through imperfect base pairing with the miRNA and most commonly results in translational inhibition or destabilization of the target mRNA. The RefSeq represents the predicted microRNA stem-loop. [provided by RefSeq, Sep 2009] (NCBI Entrez Gene Database, 693230)
Link: http://www.targetscan.org/cgi-bin/targetscan/vert_70/targetscan.cgi?mirg=hsa-miR-645
